Gene set: Tularemia
Species: Homo sapiens
Database: Enrichr library Rare Diseases AutoRIF ARCHS4 Predictions
Set type: genes associated with a disease
Resource: https://amp.pharm.mssm.edu/geneshot/

Genes (200):
ACSL1, ADA2, ADAM8, ADGRE2, ADGRE5, ADORA2A, ALOX5, AMPD3, ANXA11, AOAH, AP5B1, APOBR, AQP9, ARAP1, ARHGAP27, ARHGAP30, ARHGAP45, ARRB2, BCL3, C3AR1, C5AR1, CASP4, CASP5, CCR1, CCR5,
CCRL2, CD14, CD274, CD4, CD53, CD68, CEBPB, CHST11, CHST15, CLEC4E, CSF2RB, CSK, CTSS, CTSZ, CXCL16, CYBA, CYBB, CYTH1, CYTH4, DDX60L, DHX58, DOCK2, EFHD2, EHBP1L1, EHD1,
ELF4, ELL, EMILIN2, FCER1G, FCGRT, FERMT3, FGR, FMNL1, GBP2, GMIP, GNAI2, GPR84, GPSM3, GRAMD1A, GRK2, GRN, HCK, HCLS1, HELZ2, HK3, HLA-A, HLA-B, HLA-E, ICAM1, IFI30,
IFNGR2, IL10RA, IL17RA, IL4R, IL6R, IRF1, IRF5, IRF9, ITGAX, LAPTM5, LCP1, LCP2, LGALS9, LILRA6, LILRB1, LILRB2, LILRB3, LILRB4, LITAF, LRRC25, LSP1, LYN, MAN2B1, MAP2K3, MAPKAPK2,
MGAT1, MOB3C, MPEG1, MX2, MYD88, MYO1F, MYO1G, MYO9B, NADK, NAMPT, NBEAL2, NCF1, NCF1B, NCF1C, NCF2, NCF4, NCKAP1L, NFAM1, NFKB1, NFKB2, NFKBIE, NINJ1, NLRC5, NOD2, NPL,
OGFR, OSCAR, PARP10, PARP12, PARP14, PFKFB3, PIK3AP1, PIK3R5, PILRA, PIM3, PLAUR, PLCB2, PLEKHO1, PLEKHO2, PPM1M, PPP1R18, PRKCD, PSAP, PTAFR, PTPN6, RAPGEF1, RASSF5, RELB, RELT, RHOG,
RIN3, RNF149, RNF19B, RPS6KA1, SBNO2, SECTM1, SH3BP1, SIGLEC1, SIGLEC9, SIRPA, SLAMF7, SLC15A3, SLC43A2, SMAP2, SPI1, SQOR, STAT6, STK40, STX11, STXBP2, SUSD6, TAP1, TBXAS1, TCIRG1, TEP1,
TFEB, TGFB1, THEMIS2, TICAM1, TLR2, TLR4, TLR8, TMEM127, TNFAIP2, TNFRSF14, TNFRSF1B, TNIP1, TOM1, TRAF1, TRIM25, TYMP, TYROBP, UNC93B1, VASP, VAV1, VSIR, WAS, WIPF1, ZC3H12A, ZNFX1
